Organism: Homo sapiens
Source: GeneSigDB
Tissue: Breast
Study organism: Human
Platform: Custom cDNA Array
Source paper: PMID 18199711, Table41

Genes (8):
CEACAM1, EFNB3, EIF4A3, HOXD1, ID4, SOX5, SUPT5H, TRADD

Signature: Breast_Russo08_10genes
Table 4. RT-PCR validation of genes up-regulated in the breast epithelium of parous women
